O-phospho-L-serine:2-oxoglutarate transaminase activity
Xenopus tropicalis, Gene Ontology annotations

Catalysis of the reaction: O-phospho-L-serine + 2-oxoglutarate = 3-phosphonooxypyruvate + L-glutamate.

Identifier: GO:0004648
Synonyms: O-phospho-L-serine:2-oxoglutarate aminotransferase activity
Parent terms: is a transaminase activity
Aspect: molecular function
Evidence codes: IBA biological aspect of ancestor; IEA electronic annotation

Genes annotated directly (1):
- psat1 (phosphoserine aminotransferase 1): enables, IEA; IBA
